Organism: Drosophila melanogaster
Source: GTRD 18.06
Method: at least one ChIP-seq meta-cluster of the factor in the promoter, -1000 to +100 bp from the transcription start site

Bound genes (546):
4E-T, Abcd1, Ac78C, Alg-2, alpha-Cat, alpha-Man-Ia, amon, Amun, anne, Apoltp, aralar1, Arf4, ArfGAP3, Arfip, ari-1, Arpc4, AsnS, asRNA:CR43257, asRNA:CR44095, asRNA:CR44429, asRNA:CR44984, asRNA:CR45257, asRNA:CR45912, Atf3, B52,
Bcat, be, beat-IIIa, beat-IIIc, beat-VI, bgcn, bgm, bib, Bicra, bin3, bora, bou, bowl, brat, bru1, bru2, bru3, bsd, btsz, Cad99C, Cals, Calx, CaMKII, Cdk1, CG10126,
CG10395, CG10417, CG10465, CG10663, CG10863, CG1090, CG10973, CG11069, CG11257, CG11357, CG11360, CG11414, CG11741, CG11791, CG11839, CG11920, CG11961, CG12081, CG12341, CG12547, CG12659, CG12963, CG13003, CG13293, CG13300,
CG1344, CG13506, CG13531, CG13579, CG14074, CG14100, CG14143, CG14223, CG14322, CG14408, CG14411, CG14853, CG14860, CG14982, CG14995, CG15082, CG15097, CG15117, CG15601, CG15771, CG1635, CG16956, CG17224, CG17264, CG17486,
CG17490, CG17528, CG17683, CG17721, CG17883, CG18128, CG1835, CG18507, CG18747, CG1896, CG2736, CG30015, CG30116, CG30389, CG3106, CG3107, CG31098, CG31109, CG31510, CG31626, CG3163, CG31633, CG31676, CG3168, CG31998,
CG32017, CG32147, CG32243, CG32313, CG32452, CG3253, CG33080, CG33095, CG33096, CG33172, CG33217, CG33262, CG33494, CG33647, CG33725, CG34106, CG3505, CG3632, CG40045, CG40191, CG40228, CG4049, CG41099, CG41128, CG41378,
CG42268, CG42331, CG42450, CG42747, CG42784, CG42832, CG43102, CG43229, CG43658, CG43693, CG43850, CG45263, CG4882, CG4945, CG4972, CG5335, CG5541, CG5611, CG5805, CG5823, CG6044, CG6118, CG6299, CG6685, CG6700,
CG6763, CG6961, CG7071, CG7222, CG7564, CG7646, CG7694, CG7860, CG8066, CG8079, CG8204, CG8860, CG9281, CG9512, CG9577, CG9643, CG9915, CG9921, CG9933, CG9992, chb, Chi, chif, CkIIalpha, Clbn,
ClpP, cN-IIIB, Con, Coq3, corto, cpo, Crag, Csgalnact, ctrip, CtsL4, cue, Cyp1, Cyp309a1, dac, DAT, Dbp80, dlg1, Dph2, Dph4, dpr16, dpr17, Drat, Dronc, drongo, dsd,
Duba, dve, dx, Dys, east, ec, eEF1alpha1, eEF1delta, eEF5, eIF2Bbeta, enok, Eph, ERp44, Ets96B, Fas2, Fas3, FBgn0038341, FBgn0039959, FBgn0050456, FBgn0058178, Fem-1, Fis1, Fit1, fkh, fln,
for, fray, fru, fz2, Gabat, gce, Gclc, Gdap2, gek, Ggamma30A, Ggt-1, GLaz, Gmap, Gmppb, gny, gol, Gpat4, Gpo1, Gprk1, Graf, gus, Hcf, HGTX, Hk, Hmt4-20,
Hmx, Hr39, Hr51, Hrb87F, hrm, Hsc70-3, HSPC300, igl, ihog, InR, IntS1, IntS3, Inx2, Ip259, IRSp53, Jheh1, JMJD6, jp, Kank, Kif3C, knon, koi, KP78a, KP78b, ktub,
l(1)G0196, l(1)G0320, l(3)07882, l(3)neo38, lace, LanA, LanB1, larp, lin-52, Lint-1, lmd, lncRNA:CR31044, lncRNA:CR31840, lncRNA:CR42646, lncRNA:CR42657, lncRNA:CR42794, lncRNA:CR43126, lncRNA:CR43242, lncRNA:CR43256, lncRNA:CR43314, lncRNA:CR43356, lncRNA:CR43431, lncRNA:CR43493, lncRNA:CR43706, lncRNA:CR43837,
lncRNA:CR43882, lncRNA:CR43907, lncRNA:CR43988, lncRNA:CR44178, lncRNA:CR44206, lncRNA:CR44220, lncRNA:CR44440, lncRNA:CR44441, lncRNA:CR44489, lncRNA:CR44760, lncRNA:CR44814, lncRNA:CR44845, lncRNA:CR44895, lncRNA:CR44945, lncRNA:CR45119, lncRNA:CR45181, lncRNA:CR45252, lncRNA:CR45400, lncRNA:CR45457, lncRNA:CR45565, lncRNA:CR45585, lncRNA:CR45588, lncRNA:CR46003, Lon, Maf1,
mahj, mam, MAN1, me31B, MED21, Mes2, meso18E, Mfap1, MFS17, mgl, mid, mir-9378, mir-ban, mle, Mmp1, Mnt, Mocs2A, Mocs2B, moody, mRpL18, mRpL3, mRpL41, mRpS7, msi, mthl15,
Mtl, Muted, Nadk1a, Nca, nej, NetB, neur, Nha2, Nhe3, Nipped-A, Nipped-B, nmd, nonA, Not11, Npc1a, Nup43, Nup98-96, Nurf-38, Oamb, Oatp33Ea, Obp99b, ocm, Octalpha2R, ogre, org-1,
OtopLb, ova, p53, P5cr-2, Pcyt1, Pdk1, Pex3, Pfrx, ph-p, Phb2, Phf7, pho, PIG-F, PIG-Q, Pink1, pip, pk, PKD, Pld3, PlexB, PMCA, pnt, Polr1D, ppk29, Proc-R,
Prosalpha6, Psa, PTP-ER, Ptpmeg2, Ran, Ranbp16, Rap2l, raskol, rdgB, Rdh1, rdx, Ref1, Reg-5, Reph, REPTOR-BP, retn, Rgk1, Rgk2, RhoGAP18B, RluA-1, RNASEK, robo2, RpL10, RpL12, RpL15,
RpL17, RpL23, RpL38, RpL39, RpL5, RpL7A, RpS10b, RpS27A, RpS28b, RpS9, Rsf1, rudhira, scrt, Scsalpha2, sd, sei, Sema2a, Sema5c, sens-2, Sesn, SF1, sgg, Sh, shams, Shawn,
shot, Six4, SK, SkpA, Slmap, SLO2, Slob, snama, SNF4Agamma, snoRNA:Me18S-C419, snoRNA:Psi28S-1232, Sodh2, sp3, Spf30, Spf45, spi, spir, Spn, Spn55B, Spt-I, Src42A, Sry-delta, ss, stet, stops,
Stt3B, SWIP, sws, sxc, t-cup, Tango2, tay, Taz, Tbca, Ten-a, tho2, Tim17b, Tim23, Tob, Toll-7, Tom20, tou, TRAM, tRNA:Ala-AGC-2-8, tsh, Tsp42Eg, tsr, TTLL5, Tusp, TyrR,
U2af50, ubl, Ugalt, Ugt36D1, UQCR-11, Usp14, Usp7, Utx, vig2, Vps11, Vps13D, vtd, wapl, wash, Wdr81, wkd, wor, WRNexo, Yeti, yki, yps

Factor: CG15812 (uncharacterized protein)
